Organism: Homo sapiens
Source: MSigDB 2026.2.Hs, GO biological process

Members (35):
- AASDHPPT (aminoadipate-semialdehyde dehydrogenase-phosphopantetheinyl transferase)
- ABHD12 (abhydrolase domain containing 12, lysophospholipase)
- ABHD12B (abhydrolase domain containing 12B)
- ABHD16A (abhydrolase domain containing 16A, phospholipase)
- ABHD16B (abhydrolase domain containing 16B)
- ACADL (acyl-CoA dehydrogenase long chain)
- ALDH1L1 (aldehyde dehydrogenase 1 family member L1)
- ALDH1L2 (aldehyde dehydrogenase 1 family member L2)
- ALDH4A1 (aldehyde dehydrogenase 4 family member A1)
- BHMT (betaine--homocysteine S-methyltransferase)
- CHAC1 (ChaC glutathione specific gamma-glutamylcyclotransferase 1)
- CHAC2 (ChaC glutathione specific gamma-glutamylcyclotransferase 2)
- CNDP2 (carnosine dipeptidase 2)
- DIO1 (iodothyronine deiodinase 1)
- DIO2 (iodothyronine deiodinase 2)
- DIO3 (iodothyronine deiodinase 3)
- DMGDH (dimethylglycine dehydrogenase)
- DPEP1 (dipeptidase 1)
- GGACT (gamma-glutamylamine cyclotransferase)
- GGT1 (gamma-glutamyltransferase 1)
- GGT2P (gamma-glutamyltransferase 2, pseudogene)
- GGT3P (gamma-glutamyltransferase 3 pseudogene)
- GGT5 (gamma-glutamyltransferase 5)
- GGT7 (gamma-glutamyltransferase 7)
- GGTLC1 (gamma-glutamyltransferase light chain 1)
- GGTLC2 (gamma-glutamyltransferase light chain 2)
- GGTLC3 (gamma-glutamyltransferase light chain family member 3)
- GOT2 (glutamic-oxaloacetic transaminase 2)
- HOGA1 (4-hydroxy-2-oxoglutarate aldolase 1)
- MTHFS (methenyltetrahydrofolate synthetase)
- OPLAH (5-oxoprolinase, ATP-hydrolysing)
- PCYOX1 (prenylcysteine oxidase 1)
- PCYOX1L (prenylcysteine oxidase 1 like)
- PRODH (proline dehydrogenase 1)
- PRODH2 (proline dehydrogenase 2)

Gene set: GOBP_MODIFIED_AMINO_ACID_CATABOLIC_PROCESS
modified amino acid catabolic process
Exact source: GO:0042219
